Transcription factor: Neurod2 (neurogenic differentiation 2)
Organism: Mus musculus
Source: TFLink, small- and large-scale evidence (part 2 of 3)

Targets, continued:
Glyr1, Gm10392, Gm10549, Gm10699, Gm10715, Gm10717, Gm10718, Gm10719, Gm10720, Gm10722, Gm10941, Gm11168, Gm11175, Gm11541, Gm11733, Gm11992, Gm13274, Gm13889, Gm14137, Gm14180, Gm14190, Gm15446, Gm15737, Gm17349, Gm17535,
Gm19426, Gm20390, Gm20422, Gm20431, Gm20458, Gm20503, Gm20695, Gm20696, Gm21083, Gm21149, Gm21738, Gm21974, Gm21985, Gm21992, Gm266, Gm26920, Gm26938, Gm26965, Gm27021, Gm27029, Gm28036, Gm28043, Gm28047, Gm28051, Gm28374,
Gm28778, Gm2897, Gm29394, Gm29427, Gm29609, Gm2a, Gm3625, Gm3667, Gm3739, Gm37988, Gm42688, Gm42878, Gm43552, Gm43720, Gm44503, Gm4791, Gm49342, Gm49486, Gm49948, Gm5113, Gm527, Gm5447, Gm5475, Gm5617, Gm6658,
Gm7008, Gm973, Gm9758, Gm9881, Gm9903, Gm9925, Gm9945, Gm9955, Gm9978, Gmeb2, Gmfb, Gmfg, Gmip, Gmnc, Gmppb, Gmpr2, Gna12, Gnai2, Gnai3, Gnal, Gnao1, Gnaq, Gnas, Gnat1, Gnaz,
Gnb1l, Gnb2, Gnb3, Gnb4, Gne, Gng10, Gng12, Gng14, Gng2, Gng3, Gng4, Gnl1, Gnl3, Gnmt, Gnpnat1, Gnptab, Gnptg, Golga4, Golga5, Golga7, Golim4, Golm1, Golm2, Golph3, Golph3l,
Golt1a, Gon7, Gopc, Gorasp1, Gorasp2, Gosr1, Got1, Gpaa1, Gpam, Gpat4, Gpatch1, Gpatch2, Gpatch2l, Gpbar1, Gpbp1, Gpbp1l1, Gpc1, Gpc2, Gpc4, Gpc5, Gpc6, Gpcpd1, Gpd1, Gpd1l, Gper1,
Gphr, Gpi1, Gpm6a, Gpm6b, Gpn3, Gpr107, Gpr108, Gpr135, Gpr137, Gpr139, Gpr155, Gpr161, Gpr162, Gpr176, Gpr180, Gpr19, Gpr27, Gpr3, Gpr37, Gpr45, Gpr62, Gpr63, Gpr68, Gpr75, Gpr83,
Gpr85, Gpr88, Gprasp3, Gprc5b, Gprin1, Gps1, Gpsm1, Gpsm2, Gpt2, Gramd1a, Gramd1b, Grb2, Greb1, Grem2, Grhl3, Gria1, Gria2, Grid2ip, Grik2, Grik3, Grik4, Grik5, Grin1, Grin2b, Grin3a,
Grina, Grip2, Grk4, Grk5, Grk6, Grm2, Grm4, Grn, Grpel1, Grpel2, Grsf1, Gsdmd, Gse1, Gsg1l2, Gsk3b, Gsn, Gspt1, Gspt2, Gss, Gstcd, Gstm4, Gstm7, Gsto1, Gsto2, Gstp1,
Gstz1, Gtf2a1, Gtf2a2, Gtf2b, Gtf2e2, Gtf2f2, Gtf2h1, Gtf2h3, Gtf2h5, Gtf2i, Gtf2ird1, Gtf3c1, Gtf3c2, Gtf3c4, Gtf3c6, Gtpbp1, Gtpbp2, Gtpbp6, Gtse1, Gucd1, Gucy1a2, Gucy1b2, Guf1, Guk1, Gusb,
Gypc, Gys1, Gzf1, H13, H1f0, H1f10, H1f2, H1f3, H1f4, H2-T23, H2aj, H2az1, H2az2, H2bc18, H2bc3, H2bc4, H2bc7, H3-3a, H3c1, H3c2, H4c1, H6pd, Hacd2, Hacd3, Hace1,
Hacl1, Hagh, Hand1, Hap1, Hapln1, Hapln4, Harbi1, Hars1, Hars2, Hat1, Haus3, Haus5, Haus6, Haus7, Haus8, Hax1, Hbp1, Hbs1l, Hcfc1r1, Hcfc2, Hck, Hcn3, Hcn4, Hdac1, Hdac11,
Hdac4, Hdac5, Hdac9, Hddc3, Hdgf, Hdgfl3, Hdhd2, Hdhd3, Hdhd5, Hdlbp, Heatr5a, Heatr6, Hectd1, Hectd3, Hectd4, Hecw2, Heg1, Helb, Helq, Hemk1, Hemk2, Henmt1, Herc2, Herc3, Herpud1,
Herpud2, Hes1, Hes5, Hes6, Hexa, Hexb, Hexim1, Hexim2, Hey2, Hibch, Hic2, Hid1, Hif1a, Hif3a, Higd1a, Hikeshi, Hinfp, Hint1, Hint2, Hint3, Hip1, Hip1r, Hipk2, Hipk3, Hira,
Hivep3, Hk2, Hlcs, Hlf, Hltf, Hmbox1, Hmcn1, Hmg20a, Hmg20b, Hmga1, Hmga2, Hmgb1, Hmgb2, Hmgb3, Hmgcl, Hmgcll1, Hmgcr, Hmgcs1, Hmgn1, Hmgn2, Hmgn5, Hmox1, Hmox2, Hnrnpa0, Hnrnpa1,
Hnrnpa2b1, Hnrnpab, Hnrnpc, Hnrnpd, Hnrnpdl, Hnrnpf, Hnrnph1, Hnrnph3, Hnrnpk, Hnrnpl, Hnrnpll, Hnrnpm, Hnrnpr, Hnrnpu, Hnrnpul1, Homer1, Homer2, Homez, Hook1, Hoxa1, Hoxa7, Hoxd8, Hpca, Hpf1, Hps1,
Hps3, Hps4, Hps5, Hpse, Hrh1, Hrh3, Hs1bp3, Hs2st1, Hs3st1, Hs3st3a1, Hs3st3b1, Hs3st5, Hs6st1, Hs6st2, Hs6st3, Hscb, Hsd11b1, Hsd17b4, Hsd17b7, Hsd17b8, Hsdl2, Hsf1, Hsf2, Hsf2bp, Hsp90aa1,
Hsp90ab1, Hsp90b1, Hspa13, Hspa14, Hspa2, Hspa4l, Hspa5, Hspa8, Hspa9, Hspb6, Hspbap1, Hspbp1, Hspd1, Hspe1, Hspg2, Hsph1, Htatsf1, Htr3a, Htra2, Hunk, Hyal2, Hyal3, Hycc1, Hycc2, Hydin,
Hyi, Hyls1, Hyou1, Hypk, Iars2, Iba57, Ibtk, Ice1, Id2, Id4, Idh1, Idh2, Idh3a, Idh3b, Idi1, Ier3, Ier3ip1, Ier5, Ier5l, Iffo1, Iffo2, Ifitm1, Ifitm7, Ifnar1, Ifnar2,
Ifngr1, Ifnl2, Ifrd1, Ifrd2, Ift122, Ift140, Ift20, Ift22, Ift25, Ift27, Ift38, Ift43, Ift46, Ift52, Ift56, Ift57, Ift80, Ift88, Iftap, Igdcc3, Igf2bp1, Igf2bp2, Igf2bp3, Igfbp2, Igfbp3,
Igfbp4, Igfbpl1, Ighmbp2, Ighv8-5, Igkc, Iglon5, Igsf1, Igsf10, Igsf11, Igsf21, Igsf3, Igsf5, Igsf8, Igsf9, Igsf9b, Ik, Ikbip, Ikbkb, Ikzf2, Ikzf3, Ikzf4, Ikzf5, Il11ra1, Il16, Il17b,
Il17rb, Il1r1, Il1r2, Il1rap, Il20ra, Il20rb, Il2ra, Il3ra, Il4i1, Il6, Il6st, Ilkap, Immp1l, Immt, Impa1, Impa2, Impdh1, Ina, Inava, Incenp, Inf2, Ing1, Ing2, Ing3, Ing5,
Inhca, Inip, Inka1, Inka2, Ino80, Inpp1, Inpp4a, Inpp4b, Inpp5a, Inpp5e, Inpp5f, Inpp5k, Insc, Insig2, Insr, Insyn1, Ints1, Ints10, Ints11, Ints12, Ints14, Ints3, Ints4, Ints6l, Ints7,
Ints9, Intu, Invs, Ip6k1, Ip6k2, Ipmk, Ipo13, Ipo4, Ipo5, Ipo7, Ipo8, Ipo9, Ipp, Ippk, Iqcb1, Iqcg, Iqch, Iqck, Iqgap1, Iqgap2, Iqsec1, Irak3, Irf2bp2, Irf2bpl, Irf3,
Irs1, Irs2, Isca1, Iscu, Isg20, Isg20l2, Isl1, Isl2, Islr2, Isoc1, Isy1, Itfg1, Itga8, Itgb1, Itgb3bp, Itgb5, Itgb6, Itgbl1, Itih2, Itln1, Itm2a, Itm2b, Itm2c, Itpa, Itpk1,
Itpr1, Itpr3, Itprid1, Itprid2, Itsn1, Itsn2, Ivd, Ivl, Iws1, Izumo4, Jade1, Jade3, Jag1, Jak2, Jak3, Jakmip1, Jakmip2, Jam2, Jam3, Jarid2, Jazf1, Jkamp, Jmjd1c, Jmjd4, Jmjd6,
Jmjd8, Jmy, Josd1, Josd2, Jph3, Jph4, Jpt1, Jtb, Jup, Kalrn, Kank3, Kansl1, Kansl2, Kars1, Kat2a, Kat6a, Kat6b, Kat7, Katnal1, Katnal2, Katnbl1, Katnip, Kazn, Kbtbd12, Kbtbd2,
Kbtbd3, Kbtbd4, Kbtbd6, Kbtbd7, Kbtbd8, Kcna2, Kcna3, Kcna4, Kcna6, Kcnab2, Kcnab3, Kcnb1, Kcnb2, Kcnc1, Kcnc3, Kcnc4, Kcnd2, Kcnd3, Kcne5, Kcng1, Kcng4, Kcnh1, Kcnh2, Kcnh3, Kcnh6,
Kcnh8, Kcnip1, Kcnip3, Kcnj11, Kcnj2, Kcnj3, Kcnk15, Kcnk2, Kcnk4, Kcnk9, Kcnma1, Kcnmb4, Kcnn2, Kcnn3, Kcnq3, Kcnq5, Kcnu1, Kctd12, Kctd13, Kctd16, Kctd17, Kctd18, Kctd2, Kctd20, Kctd21,
Kctd3, Kctd5, Kctd6, Kctd7, Kctd8, Kdelr2, Kdg4, Kdm1a, Kdm1b, Kdm2b, Kdm3a, Kdm4a, Kdm4b, Kdm4c, Kdm4d, Kdm5a, Kdm6a, Khdc4, Khdrbs1, Khdrbs2, Khdrbs3, Khk, Khnyn, Khsrp, Kiaa0100,
Kiaa0895, Kiaa1522, Kif11, Kif15, Kif16b, Kif17, Kif18a, Kif19a, Kif1a, Kif1b, Kif20a, Kif21b, Kif23, Kif24, Kif26a, Kif26b, Kif2a, Kif3b, Kif3c, Kif5b, Kif5c, Kif6, Kif7, Kifap3, Kifbp,
Kifc2, Kifc3, Kin, Kirrel2, Kirrel3, Kiss1, Kitl, Kiz, Klb, Klc1, Klc2, Klf10, Klf11, Klf13, Klf16, Klf2, Klf3, Klf4, Klf7, Klf9, Klhdc1, Klhdc10, Klhdc3, Klhdc4, Klhdc8a,
Klhdc8b, Klhl11, Klhl12, Klhl15, Klhl2, Klhl22, Klhl24, Klhl25, Klhl28, Klhl29, Klhl3, Klhl32, Klhl34, Klhl35, Klhl36, Klhl42, Klhl8, Klhl9, Klk11, Klk1b5, Klrb1c, Kmt2a, Kmt2b, Kmt2d, Kmt2e,
Kmt5a, Kmt5b, Knop1, Knstrn, Kntc1, Kpna1, Kpna2, Kpna3, Kpna4, Kpna6, Kpna7, Kpnb1, Kptn, Krabd3, Krcc1, Kremen1, Krit1, Krt73, Krtap10-22, Krtap10-23, Krtap10-29, Krtap10-31, Krtap12-20, Krtap14, Krtap15-1,
Krtap4-24, Krtap4-7, Krtcap2, Ksr1, Ksr2, Ktn1, Kxd1, Ky, Kyat3, Kynu, L1cam, L2hgdh, L3hypdh, L3mbtl1, L3mbtl2, L3mbtl4, Lactbl1, Lamb3, Lamc1, Lamp1, Lamp5, Lamtor1, Lamtor2, Lamtor3, Lamtor4,
Lamtor5, Lancl1, Lancl2, Lao1, Laptm5, Large1, Large2, Larp1, Larp4, Larp4b, Larp6, Larp7, Lars1, Lars2, Lasp1, Lat2, Lats1, Lbh, Lbr, Lca5, Lca5l, Lclat1, Lcmt1, Lcmt2, Lcorl,
Lcp2, Ldaf1, Ldah, Ldb2, Ldha, Ldlrad3, Ldlrad4, Ldoc1, Lef1, Lefty1, Lemd1, Lemd2, Leng8, Leo1, Leprot, Leprotl1, Letm1, Letmd1, Lfng, Lgals3, Lgalsl, Lgi1, Lgi4, Lgmn, Lgr6,
Lhfpl6, Lhx1, Lhx2, Lhx3, Lhx9, Lif, Lig4, Limch1, Limd2, Limk1, Limk2, Lims1, Lin37, Lin7a, Lin7c, Lingo1, Lingo2, Lingo3, Lins1, Lipa, Lipe, Lipg, Lipt2, Litaf, Lix1,
Lix1l, Llgl1, Llph, Lman1, Lman2, Lmbr1l, Lmbrd1, Lmcd1, Lmln, Lmna, Lmnb1, Lmo2, Lmo3, Lmo4, Lmo7, Lmtk2, Lmtk3, Lnpep, Lnpk, Lnx1, Lnx2, Lonp1, Lonp2, Lonrf2, Lox,
Loxl1, Lpar1, Lpar2, Lpar6, Lpcat1, Lpcat3, Lpcat4, Lpin1, Lpin2, Lpl, Lratd1, Lrba, Lrch1, Lrch4, Lrfn2, Lrfn4, Lrfn5, Lrif1, Lrig1, Lrig2, Lrp10, Lrp12, Lrp8, Lrpap1, Lrpprc,
Lrr1, Lrrc1, Lrrc14, Lrrc17, Lrrc27, Lrrc4, Lrrc41, Lrrc42, Lrrc4b, Lrrc4c, Lrrc56, Lrrc59, Lrrc7, Lrrc73, Lrrc8b, Lrrc8c, Lrrc8d, Lrrc9, Lrrcc1, Lrrfip1, Lrrfip2, Lrriq1, Lrriq3, Lrrk1, Lrrn1,
Lrrn3, Lrrtm1, Lrrtm2, Lrrtm3, Lrrtm4, Lrsam1, Lrtm2, Lrwd1, Lsamp, Lsg1, Lsm1, Lsm10, Lsm11, Lsm12, Lsm3, Lsm6, Lsm7, Lsm8, Lsmem1, Lsp1, Lsr, Lss, Lta4h, Ltbp1, Ltbp4,
Ltbr, Ltn1, LTO1, Luc7l, Luc7l2, Lurap1l, Luzp1, Ly6e, Ly6g6e, Ly6h, Ly75, Lyar, Lypd1, Lypd6, Lypla1, Lypla2, Lyplal1, Lyrm1, Lyrm2, Lyrm4, Lyrm7, Lyrm9, Lyset, Lysmd2, Lysmd3,
Lyst, Lyve1, Lyzl4, Lyzl6, Lzic, Lzts1, Lzts2, Lzts3, M6pr, Maco1, Macrod2, Mad1l1, Mad2l2, Maea, Maf, Maf1, Mafa, Mafb, Mageb3, Maged1, Magi1, Magi2, Magi3, Magohb, Maip1,
Mak16, Maml1, Maml3, Mamld1, Mamstr, Man1a, Man1b1, Man1c1, Man2b2, Man2c1, Maneal, Manf, Mansc4, Map1a, Map1b, Map1lc3a, Map1lc3b, Map2, Map2k1, Map2k2, Map2k3, Map2k5, Map2k6, Map2k7, Map3k1,
Map3k10, Map3k12, Map3k14, Map3k2, Map3k3, Map3k5, Map3k6, Map3k8, Map3k9, Map4, Map4k3, Map4k4, Map4k5, Map6, Map9, Mapda, Mapk10, Mapk1ip1, Mapk1ip1l, Mapk3, Mapk4, Mapk6, Mapk7, Mapk8, Mapk8ip3,
Mapk9, Mapkap1, Mapkapk2, Mapkapk5, Mapkbp1, Mapre1, Mapre2, Mapt, Marchf1, Marchf10, Marchf11, Marchf2, Marchf3, Marchf4, Marchf7, Marchf8, Marchf9, Marcks, Mark2, Mark3, Mark4, Mars1, Mars2, Marveld1, Mas1,
Maskbp3, Masp1, Mast1, Mast2, Mast3, Mast4, Mastl, Mat2b, Matcap1, Matn2, Matr3, Mau2, Mavs, Max, Mb, Mbd2, Mbd3, Mbd4, Mbd5, Mbd6, Mbip, Mblac2, Mbnl1, Mboat2, Mboat7,
Mbtd1, Mbtps2, Mc3r, Mcat, Mcc, Mccc1, Mccc2, Mcee, Mcf2l, Mcfd2, Mchr1, Mcl1, Mcm10, Mcm2, Mcm3, Mcm3ap, Mcm6, Mcm7, Mcm8, Mcmbp, Mcph1, Mcrip2, Mctp1, Mcu, Mcub,
Mcur1, Mdc1, Mdga1, Mdga2, Mdh2, Mdm2, Mdm4, Me2, Me3, Mea1, Meaf6, Mecp2, Med10, Med12l, Med13, Med13l, Med14, Med17, Med18, Med22, Med24, Med25, Med26, Med27, Med4,
Med6, Med9, Mef2a, Mef2b, Mef2d, Megf10, Megf11, Megf8, Megf9, Meig1, Meis1, Meis2, Meis3, Memo1, Men1, Mesd, Mest, Met, Metap1, Metap2, Mettl1, Mettl14, Mettl15, Mettl16, Mettl17,
Mettl18, Mettl2, Mettl21a, Mettl22, Mettl23, Mettl24, Mettl25, Mettl25b, Mettl26, Mettl28, Mettl3, Mettl8, Mettl9, Mex3a, Mex3b, Mex3c, Mfap1a, Mfap1b, Mfap2, Mfap3, Mfap3l, Mfap4, Mff, Mfhas1, Mfng,
Mfsd11, Mfsd2a, Mfsd6, Mfsd8, Mga, Mgat4a, Mgat4b, Mgat4c, Mgat5b, Mgme1, Mgrn1, Mia2, Mia3, Mib2, Mical1, Mical2, Micall1, Micos10, Micos13, Micu1, Micu2, Mid1, Mideas, Midn, Mief1,
Mief2, Mien1, Mier1, Miga1, Miga2, Miip, Mims1, Mims2, Mindy1, Mindy3, Mindy4, Minpp1, Mis12, Mis18a, Misfa, Mitd1, Mitf, Mix23, Mixl1, Mki67, Mkks, Mkln1, Mknk1, Mknk2, Mkrn1,
Mkrn2, Mks1, Mlec, Mlf1, Mlh1, Mlh3, Mlip, Mllt1, Mllt10, Mllt11, Mllt3, Mlx, Mlxip, Mlxipl, Mlycd, Mmaa, Mmachc, Mmadhc, Mmd, Mmd2, Mme, Mmp11, Mmp14, Mmp16, Mmp17,
Mmp19, Mms19, Mms22l, Mmut, Mn1, Mnat1, Mnd1, Mndal, Mnt, Moap1, Mob1a, Mob2, Mob3a, Mob4, Mocs1, Mogs, Mok, Mon1a, Mon1b, Mon2, Morc1, Morc2a, Morc3, Morc4, Morf4l1,
Morf4l2, Morn1, Morn2, Morn4, Morn5, Mospd3, Moxd1, Mpc1, Mpc2, Mpdu1, Mpg, Mphosph10, Mphosph9, Mpnd, Mpp2, Mpped1, Mpped2, Mprip, Mpv17, Mpv17l, Mpv17l2, Mpz, Mpzl1, Mpzl3, Mrc2,
Mrgbp, Mrgpre, Mri1, Mrm1, Mrm3, Mrnip, Mroh1, Mroh4, Mrpl1, Mrpl11, Mrpl12, Mrpl14, Mrpl15, Mrpl17, Mrpl18, Mrpl20, Mrpl21, Mrpl24, Mrpl27, Mrpl28, Mrpl3, Mrpl30, Mrpl34, Mrpl36, Mrpl37,
Mrpl38, Mrpl39, Mrpl4, Mrpl40, Mrpl41, Mrpl42, Mrpl45, Mrpl46, Mrpl47, Mrpl48, Mrpl49, Mrpl50, Mrpl51, Mrpl52, Mrpl55, Mrpl57, Mrpl58, Mrpl9, Mrps10, Mrps11, Mrps14, Mrps15, Mrps16, Mrps17, Mrps18a,
Mrps18b, Mrps18c, Mrps2, Mrps24, Mrps25, Mrps26, Mrps27, Mrps28, Mrps31, Mrps33, Mrps35, Mrps5, Mrps6, Mrps7, Mrps9, Mrtfa, Mrto4, Msc, Msh3, Msh5, Msh6, Msi1, Msi2, Msl2, Msmo1,
Mst1, Msto1, Mt-Cyb, Mt1, Mt3, Mta2, Mta3, Mtarc2, Mtch1, Mtch2, Mtcl1, Mtcl2, Mtco2, Mtcp1, Mtdh, Mterf2, Mterf3, Mterf4, Mtf1, Mtf2, Mtfmt, Mtfr1, Mtfr1l, Mtg1, Mtg2,
Mthfd1, Mthfd1l, Mthfd2l, Mthfr, Mthfsd, Mtif2, Mtif3, Mtln, Mtmr1, Mtmr10, Mtmr12, Mtmr14, Mtmr2, Mtmr3, Mtmr4, Mtmr6, Mtmr7, Mtnap1, Mtnd1, Mtnd2, Mtnd5, Mtnd6, Mtnr1a, Mto1, Mtor,
Mtpn, Mtr, Mtres1, Mtrex, Mtrr, Mtss1, Mtss2, Mturn, Mtus1, Mtus2, Mtx1, Mtx2, Mtx3, Mul1, Mus81, Mustn1, Mutyh, Mvb12b, Mvd, Mvp, Mxd1, Mxd3, Mxd4, Mxi1, Myadm,
Mybl2, Mybpc1, Myc, Mycbp, Mycbp2, Mycl, Mycn, Mydgf, Myef2, Myg1, Myh10, Myh14, Myh3, Myh9, Myl12a, Myl6b, Mylip, Mylk3, Mymx, Mynn, Myo10, Myo18a, Myo19, Myo1b, Myo1c,
Myo1e, Myo1h, Myo5b, Myo6, Myo7a, Myo9a, Myo9b, Myocd, Myom3, Myorg, Mypop, Myt1, Myt1l, Mzf1, Mzt1, Mzt2, N4bp1, N4bp2, N4bp2l2, Naa10, Naa12, Naa15, Naa16, Naa30, Naa35,
Naa38, Naa50, Naa60, Nab1, Nab2, Nabp1, Nabp2, Nacad, Nacc2, Nadk, Nadk2, Nagk, Nagpa, Nags, Nalcn, Nampt, Nanos1, Nanp, Nans, Nap1l1, Nap1l2, Nap1l3, Nap1l4, Nap1l5, Napb,
Napepld, Narf, Nars1, Nars2, Nat10, Nat8l, Nat9, Nav1, Nav2, Naxd, Naxe, Nbea, Nbeal1, Nbeal2, Nbl1, Nbn, Nbr1, Ncald, Ncam1, Ncam2, Ncan, Ncapd2, Ncapg2, Ncaph2, Ncbp1,
Ncbp2, Ncbp2as2, Ncbp3, Ncdn, Nceh1, Ncf2, Nck1, Nck2, Nckap1, Nckap5, Nckap5l, Nckipsd, Ncln, Ncoa1, Ncoa2, Ncoa5, Ncoa7, Ncor2, Ncs1, Ncstn, Ndc1, Ndc80, Ndel1, Ndor1, Ndrg1,
Ndrg3, Ndrg4, Ndst3, Ndst4, Ndufa10, Ndufa11, Ndufa13, Ndufa2, Ndufa3, Ndufa5, Ndufa6, Ndufa7, Ndufa9, Ndufab1, Ndufaf2, Ndufaf3, Ndufaf4, Ndufaf5, Ndufaf7, Ndufaf8, Ndufb10, Ndufb3, Ndufb4, Ndufb5, Ndufb7,
Ndufb8, Ndufb9, Ndufc1, Ndufs1, Ndufs2, Ndufs3, Ndufs5, Ndufs6, Ndufs7, Ndufs8, Ndufv1, Ndufv2, Ndufv3, Neb, Necab3, Necap1, Nectin1, Nedd4l, Nedd8, Nedd9, Negr1, Neil1, Nek2, Nek3, Nek4,
Nek6, Nek7, Nek8, Nek9, Nelfa, Nelfb, Nelfe, Nemp1, Nemp2, Neto1, Neu1, Neurl1a, Neurl1b, Neurl4, Neurod1, Neurod2, Neurod6, Nexn, Nf2, Nfam1, Nfasc, Nfat5, Nfatc2, Nfatc2ip, Nfe2l1,
Nfe2l3, Nfia, Nfib, Nfic, Nfil3, Nfix, Nfkbib, Nfkbid, Nfkbil1, Nfkbiz, Nfrkb, Nfs1, Nfu1, Nfx1, Nfxl1, Nfyb, Nfyc, Ngdn, Ngef, Ngly1, Nhej1, Nhlh1, Nhlh2, Nhlrc2, Nhlrc3,
Nhs, Nhsl1, Niban2, Niban3, Nicn1, Nicol1, Nif3l1, Nim1k, Nin, Ninl, Nip7, Nipa2, Nipbl, Nipsnap2, Nipsnap3b, Nisch, Nit1, Nit2, Nkain1, Nkain2, Nkain3, Nkain4, Nkd1, Nkiras1, Nkiras2,
Nkrf, Nktr, Nkx1-1, Nkx2-2, Nle1, Nlgn1, Nlgn2, Nlk, Nln, Nmbr, Nme1, Nme2, Nme6, Nme7, Nmnat1, Nmt1, Nmt2, Nnat, Nnt, Noa1, Noazfp, Nob1, Noc2l, Noc4l, Noct,
Nol3, Nol4, Nol4l, Nol6, Nol7, Nomo1, Nono, Nop10, Nop14, Nop16, Nop53, Nop56, Nop9, Nopchap1, Nos1, Nos1ap, Nova1, Nova2, Nox4, Noxo1, Npas4, Npat, Npc1, Npdc1, Nphp1,
Nphp3, Nphp4, Nphs1, Npl, Npm1, Npnt, Nppc, Nprl2, Npsr1, Nptn, Nqo1, Nr1d2, Nr1h3, Nr2c2, Nr2f1, Nr2f2, Nr2f6, Nr3c2, Nr4a2, Nr4a3, Nrbf2, Nrbp1, Nrdc, Nrep, Nrf1,
Nrg1, Nrg2, Nrg3, Nrm, Nrp1, Nrp2, Nrsn1, Nrtn, Nrxn1, Nrxn2, Nsa2, Nsd2, Nsd3, Nsdhl, Nsf, Nsfl1c, Nsg2, Nsmce1, Nsmce3, Nsmce4a, Nsmf, Nsrp1, Nsun2, Nsun3, Nsun6,
Nsun7, Nt5c, Nt5c2, Nt5c3, Nt5dc2, Nt5dc3, Nt5m, Ntan1, Ntaq1, Ntm, Ntmt1, Ntmt2, Ntn3, Ntn4, Ntng2, Ntpcr, Ntrk2, Ntsr1, Nuak1, Nuak2, Nub1, Nubp1, Nubp2, Nudc, Nudcd1,
Nudt16, Nudt16l1, Nudt18, Nudt19, Nudt2, Nudt3, Nudt6, Nudt8, Nudt9, Nuf2, Nufip2, Numa1, Numbl, Nup133, Nup188, Nup210, Nup35, Nup42, Nup50, Nup85, Nup88, Nutf2, Nwd1, Nxf1, Nxn,
Nxpe2, Nxpe3, Nxph3, Nxt1, Nyap1, Nyap2, Oaf, Oard1, Oasl1, Oat, Oaz1, Oaz2, Obi1, Obsl1, Ocel1, Ociad1, Ocrl, Odad1, Odad3, Odad4, Odc1, Odf2, Oga, Ogdh, Ogdhl,
Ogfod2, Ogfr, Ogfrl1, Ogg1, Ola1, Olfm1, Olfm3, Olfml2b, Olfml3, Oma1, Omp, Onecut1, Onecut2, Opa1, Opa3, Opcml, Ophn1, Optc, Optn, Or10ak8, Or52a24, Orai1, Orai2, Orc2, Orc3,
Orc4, Orc5, Ormdl1, Ormdl2, Ormdl3, Os9, Osbp2, Osbpl10, Osbpl11, Osbpl1a, Osbpl2, Osbpl5, Osbpl6, Osbpl8, Osbpl9, Oscar, Oser1, Osgin2, Ost4, Ostm1, Otof, Otog, Otop1, Otos, Otub1,
Otub2, Otud1, Otud4, Otud5, Otud6b, Otud7a, Otud7b, Otulinl, Otx1, Ovca2, Oxa1l, Oxct1, Oxct2b, Oxnad1, Oxr1, Oxsm, P2rx2, P2rx3, P2rx4, P2ry2, P3h1, P3h2, P4ha1, P4ha2, P4hb,
P4htm, Pa2g4, Pabir1, Pabpc1, Pabpc1l, Pabpc5, Pacc1, Pacrg, Pacrgl, Pacs2, Pacsin1, Pacsin2, Padi4, Padi6, Pafah1b1, Pafah1b2, Pafah1b3, Pafah2, Pag1, Pagr1a, Pagr1b, Pah, Paics, Paip1, Paip2,
Paip2b, Pak1ip1, Pak3, Pak4, Pak6, Pakap, Palb2, Palld, Palmd, Pals1, Pals2, Pam, Pamr1, Pank1, Pank2, Pank3, Papolg, Pappa2, Paqr3, Paqr4, Paqr6, Paqr9, Pard3, Pard6b, Park7,
Parm1, Parn, Parp11, Parp3, Parp6, Parp8, Pars2, Parvb, Pask, Pate2, Patj, Patl1, Patz1, Pax6, Pax9, Paxbp1, Paxip1, Paxx, Pbld1, Pbld2, Pbrm1, Pbx1, Pbx3, Pbx4, Pcbd2,
Pcbp1, Pcbp2, Pcbp3, Pcbp4, Pcca, Pcdh1, Pcdh10, Pcdh15, Pcdh17, Pcdh18, Pcdh19, Pcdh7, Pcdh8, Pcdh9, Pcdhac1, Pcdhgc3, Pced1a, Pcf11, Pcgf1, Pcid2, Pcif1, Pck2, Pclo, Pcm1, Pcmt1,
Pcmtd1, Pcna, Pcnx1, Pcnx2, Pcnx3, Pcnx4, Pcolce, Pcolce2, Pcp4l1, Pcsk1n, Pcsk2, Pcsk4, Pcsk7, Pcx, Pcyox1, Pcyox1l, Pcyt1a, Pcyt1b, Pdap1, Pdcd10, Pdcd2, Pdcd2l, Pdcd5, Pdcl, Pdcl3,
Pde10a, Pde11a, Pde1a, Pde2a, Pde3b, Pde4b, Pde4d, Pde4dip, Pde5a, Pde6c, Pde7a, Pde7b, Pde8a, Pde8b, Pde9a, Pdf, Pdgfa, Pdgfc, Pdha1, Pdhb, Pdhx, Pdia3, Pdia4, Pdia5, Pdia6,
Pdik1l, Pdk1, Pdk2, Pdk4, Pdlim2, Pdlim5, Pdp1, Pdp2, Pdpk1, Pdpn, Pdpr, Pdrg1, Pds5a, Pds5b, Pdss1, Pdss2, Pdxdc1, Pdxk, Pdxp, Pdzd2, Pdzd4, Pdzd7, Pdzrn3, Pdzrn4, Peak1,
Pecr, Peds1, Peg3, Peli1, Peli2, Pelo, Pelp1, Pemt, Penk, Pepf, Per1, Per2, Pet100, Pex1, Pex10, Pex11a, Pex11b, Pex11g, Pex12, Pex13, Pex16, Pex3, Pex5, Pex5l, Pex7,
Pfas, Pfdn2, Pfdn4, Pfkfb2, Pfkfb3, Pfn2, Pfn4, Pgam5, Pgap1, Pgap2, Pgap4, Pgbd5, Pgd, Pggt1b, Pgls, Pgm2l1, Pgm3, Pgp, Pgpep1, Pgpep1l, Pgrmc2, Pgs1, Phactr1, Phactr3, Phb2,
Phc2, Pheta1, Phf1, Phf12, Phf13, Phf14, Phf19, Phf20, Phf21a, Phf21b, Phf24, Phf3, Phf5a, Phf6, Phf7, Phip, Phkb, Phkg2, Phlda3, Phldb1, Phldb2, Phlpp1, Phtf1, Phyhipl, Phykpl,
Pi4k2a, Pi4ka, Pi4kb, Pias1, Pias2, Pias3, Pias4, Picalm, Pick1, Pid1, Pidd1, Pierce2, Pigb, Pigc, Pigf, Pigg, Pigh, Pigm, Pigo, Pigp, Pigq, Pigv, Pigw, Pigx, Pigyl,
Pigz, Pik3c2b, Pik3c2g, Pik3c3, Pik3ca, Pik3cb, Pik3cd, Pik3ip1, Pik3r1, Pik3r2, Pik3r3, Pik3r4, Pik3r5, Pik3r6, Pikfyve, Pim2, Pimreg, Pin1, Pink1, Pinlyp, Pip4k2a, Pip4k2b, Pip4p1, Pip5k1c, Pipox,
Pisd, Pitpna, Pitpnb, Pitpnc1, Pitpnm1, Pitpnm2, Pitrm1, Pitx1, Piwil1, Piwil4, Pja1, Pja2, Pjvk, Pkd1, Pkdcc, Pkia, Pkib, Pkig, Pkm, Pkn2, Pknox1, Pknox2, Pkp4, Pla2g12a, Pla2g15,
Pla2g2c, Pla2g2d, Pla2g6, Pla2r1, Plaa, Plaat5, Plag1, Plagl1, Plagl2, Plat, Plcb1, Plcb4, Plcg1, Plch2, Plcl1, Plcl2, Plcxd1, Plcxd2, Plcxd3, Pld3, Pld6, Plek, Plekha1, Plekha6, Plekhb1,
Plekhb2, Plekhf2, Plekhg2, Plekhg5, Plekhh2, Plekhj1, Plekhm1, Plekhm3, Plekho1, Plin5, Plk2, Plk5, Pllp, Plod1, Plp2, Plpbp, Plpp1, Plpp3, Plpp4, Plpp5, Plpp6, Plpp7, Plppr3, Plppr4, Plppr5,
Plrg1, Plscr3, Plxdc1, Plxna2, Plxna3, Plxna4, Plxnb1, Plxnd1, Pm20d2, Pmepa1, Pmf1, Pml, Pmm1, Pmpca, Pms1, Pms2, Pmvk, Pnkd, Pnma1, Pnma2, Pnma3, Pnma8a, Pnma8b, Pnn, Pnp,
Pnpla2, Pnpla7, Pnpla8, Pnpt1, Pnrc1, Pnrc2, Poc1a, Poc5, Podn, Podxl, Podxl2, Pofut1, Pofut2, Pogk, Poglut1, Pola1, Pold2, Pold3, Pold4, Poldip2, Pole, Polg, Polg2, Polh, Poli,
Polk, Poll, Polm, Poln, Polr1a, Polr1b, Polr1c, Polr1d, Polr1h, Polr1has, Polr2a, Polr2b, Polr2c, Polr2e, Polr2f, Polr2h, Polr2i, Polr2j, Polr2l, Polr2m, Polr3a, Polr3b, Polr3c, Polr3d, Polr3e,
Polr3f, Polr3g, Polr3gl, Polr3h, Polr3k, Polrmt, Pomgnt1, Pomgnt2, Pomp, Pomt2, Pon3, Pop4, Pop5, Pop7, Por, Porcn, Pot1a, Pou2f1, Pou3f1, Pou3f2, Pou3f3, Pou4f1, Pou4f3, Pou6f1, Ppa1,
Ppa2, Ppan, Ppard, Ppargc1b, Ppat, Ppcs, Ppdpf, Ppef2, Ppfia2, Ppfibp1, Ppfibp2, Pphln1, Ppib, Ppid, Ppil1, Ppil3, Ppil4, Ppil6, Ppip5k1, Ppip5k2, Ppm1a, Ppm1b, Ppm1d, Ppm1e, Ppm1f,
Ppm1g, Ppm1h, Ppm1k, Ppm1l, Ppme1, Ppox, Ppp1ca, Ppp1cb, Ppp1cc, Ppp1r10, Ppp1r11, Ppp1r12a, Ppp1r12b, Ppp1r13b, Ppp1r14b, Ppp1r14c, Ppp1r16a, Ppp1r16b, Ppp1r17, Ppp1r18, Ppp1r1a, Ppp1r21, Ppp1r26, Ppp1r37, Ppp1r3b,
Ppp1r3c, Ppp1r3d, Ppp1r3e, Ppp1r7, Ppp1r8, Ppp1r9a, Ppp1r9b, Ppp2r1a, Ppp2r1b, Ppp2r2b, Ppp2r2d, Ppp2r3a, Ppp2r3d, Ppp2r5a, Ppp2r5b, Ppp2r5c, Ppp2r5e, Ppp3ca, Ppp3cc, Ppp4r2, Ppp4r3a, Ppp4r3b, Ppp4r4, Ppp5c, Ppp6r1,
Ppp6r3, Pprc1, Ppt1, Ppt2, Ppwd1, Pqbp1, Pradc1, Prag1, Prc1, Prcd, Prcp, Prdm1, Prdm11, Prdm15, Prdm2, Prdm4, Prdm8, Prdm9, Prdx2, Prdx3, Prdx5, Prdx6, Prelid3a, Prelid3b, Prep,
Prepl, Prex1, Prickle1, Prickle2, Prim2, Primpol, Prkaa1, Prkab1, Prkaca, Prkacb, Prkag2, Prkar1a, Prkar1b, Prkar2a, Prkar2b, Prkca, Prkcb, Prkcd, Prkce, Prkcsh, Prkcz, Prkn, Prkra, Prkrip1, Prlh,
Prmt2, Prmt3, Prmt6, Prmt7, Prmt8, Prn, Prnp, Prob1, Prodh, Prok2, Prokr1, Prom1, Prorp, Proser1, Proser3, Prpf18, Prpf19, Prpf38b, Prpf40a, Prpf40b, Prpf8, Prph, Prps2, Prpsap1, Prr11,
Prr14, Prr14l, Prr15, Prr16, Prr18, Prr3, Prr36, Prr7, Prrc1, Prrc2a, Prrt1, Prrt2, Prrt3, Prss33, Prss36, Prtn3, Prune2, Prxl2c, Psat1, Psd3, Psen1, Psen2, Psip1, Psma4, Psma6,
Psma7, Psmb1, Psmb2, Psmc2, Psmc3ip, Psmd10, Psmd11, Psmd12, Psmd13, Psmd14, Psmd2, Psmd3, Psmd4, Psmd5, Psmd6, Psmd7, Psmd8, Psmd9, Psme2, Psme3, Psme3ip1, Psme4, Psmg1, Psmg2, Psmg3,
Psrc1, Pstpip1, Ptbp1, Ptbp2, Ptbp3, Ptcd2, Ptcd3, Ptch1, Ptch2, Ptcra, Ptdss1, Ptdss2, Pten, Ptgdr, Ptgds, Ptger3, Ptges3, Ptges3l, Ptgfrn, Ptgir, Ptgr2, Ptk2, Ptk2b, Ptk7, Ptms,
Ptn, Ptov1, Ptp4a1, Ptp4a3, Ptpa, Ptpdc1, Ptpn1, Ptpn11, Ptpn13, Ptpn14, Ptpn18, Ptpn2, Ptpn21, Ptpn23, Ptpn4, Ptpn5, Ptpn6, Ptpn9, Ptprd, Ptpre, Ptprf, Ptprj, Ptprk, Ptprn, Ptprn2,
Ptprr, Ptprs, Ptpru, Ptprz1, Ptrh2, Ptrhd1, Pts, Pum1, Pum2, Pum3, Pura, Purb, Purg, Pus1, Pus10, Pus3, Pus7, Pusl1, Pwwp2a, Pwwp3a, Pxdn, Pxk, Pxmp2, Pxmp4, Pxn
